Set: Brachydactyly type B
Species: Homo sapiens
Database: Enrichr library Rare Diseases AutoRIF ARCHS4 Predictions
Set type: genes associated with a disease
Resource: https://amp.pharm.mssm.edu/geneshot/

Genes (200):
ABL1, ACTG1, ACTN1, ACTN4, ADAM9, ADAMTS7, ADGRA2, AFAP1, AGRN, AJUBA, AKT1, AMOTL1, ANKRD52, AP1S1, AP3D1, APLP2, APP, ARHGAP35, ARHGEF17, ATN1, B4GALT2, BCAR1, BCL9L, CALU, CCND1,
CD151, CD276, CDC42BPB, CDC42EP1, CDH11, CDK16, CENPB, CHPF, CHST3, CKAP4, CLIC4, CNOT12, COL4A5, COL5A1, COL5A2, COL6A1, COLEC12, COPG1, CRIM1, CRTAP, CSNK1E, CTNNA1, CTNNB1, CTNND1, CUEDC1,
CUL7, CYFIP1, DAG1, DAPK3, DBN1, DDB1, DDR1, DLG5, DOCK1, DVL3, EFEMP2, EHD2, EPHB4, ERF, EVC, EXOC7, EXT1, EXT2, FBXL19, FERMT2, FGD1, FGFR1, FKBP10, FKBP9, FRMD6,
FSCN1, FSTL1, FZD2, GALNT2, GANAB, GIPC1, GPC1, GPR107, GPX8, GTF3C1, HDLBP, IGFBP4, IGSF3, IRS1, ITGB5, KDELR1, KDELR2, KIRREL1, LAMB1, LAMB2, LAMC1, LLGL1, LMNA, LMNB2, LOXL1,
LOXL2, LRP1, LSS, LZTS2, MACROH2A2, MARVELD1, MBTPS1, MDK, MEGF8, MMP14, MPZL1, MRC2, MXRA8, MYO1C, MYOF, NACC1, NDST1, NECTIN2, NEO1, NFATC4, NFE2L1, NIBAN2, NLGN2, NOMO1, NT5DC2,
NXN, P4HB, PARVA, PCDHGB5, PCOLCE, PHLDA3, PIK3R2, PKM, PLOD1, PLOD3, PLXNA1, PLXNB2, POFUT2, PTK7, PTMS, PTPA, PTPRK, PTPRS, PTTG1IP, PXDN, RAD23B, RAI14, RARG, RCN1, RHBDF1,
RHOC, SASH1, SCAF1, SCARF2, SCRIB, SEC61A1, SELENON, SEPTIN10, SERPINH1, SH3BP4, SH3PXD2B, SHB, SHC1, SLC12A4, SLC39A7, SLC4A2, SMO, SNX12, SNX33, SPARC, SPINDOC, STC2, STRN4, SURF4, SYDE1,
TBC1D16, TEAD1, TEAD2, TEAD3, TENM3, TIMP2, TMEM132A, TMEM184B, TPBG, TPM4, TRAM2, TRIM28, TTYH3, TUBB, UBA1, UBFD1, VASN, VAT1, VAV2, VCP, WLS, YAP1, YKT6, ZC3H7B, ZNF664
